# abnormal palatal shelf size

Organism: Mus musculus
Source: Mouse Genome Informatics, Mammalian Phenotype annotations of single-gene genotypes

anomaly in the size of either one or both of the palatal shelves compared to controls

Genes whose perturbation gives this phenotype (1):
- Tbx1 (T-box 1): Tbx1<tm1Bld>/Tbx1<tm1Bld> PMID:26689739

Further genes annotated to more specific terms (25):
- am (amputated)
- Bmp7 (bone morphogenetic protein 7)
- Br (brachyrrhine)
- Cask (calcium/calmodulin dependent serine protein kinase)
- Crkl (Crk like proto-oncogene, adaptor protein)
- Dph1 (diphthamide biosynthesis 1)
- Esrp1 (epithelial splicing regulatory protein 1)
- Fgf9 (fibroblast growth factor 9)
- Golgb1 (golgin B1)
- Hand2 (heart and neural crest derivatives expressed 2)
- Ift140 (intraflagellar transport 140)
- Inpp5e (inositol polyphosphate-5-phosphatase E)
- Msx1 (msh homeobox 1)
- Myh10 (myosin, heavy polypeptide 10, non-muscle)
- Pbx1 (pre B cell leukemia homeobox 1)
- Pdgfc (platelet-derived growth factor, C polypeptide)
- Prickle1 (prickle planar cell polarity protein 1)
- Ptch1 (patched 1)
- Sim2 (single-minded family bHLH transcription factor 2)
- Sp8 (trans-acting transcription factor 8)
- Tbx2 (T-box 2)
- Tgfbr3 (transforming growth factor, beta receptor III)
- Tmem107 (transmembrane protein 107)
- Vangl2 (VANGL planar cell polarity 2)
- Zeb1 (zinc finger E-box binding homeobox 1)

Identifier: MP:0031461
Synonyms: abnormal lateral palatine process size; abnormal secondary palatal shelf size
Parent terms: is a abnormal palatal shelf morphology
Child terms with annotated genes: decreased palatal shelf size (25); increased palatal shelf size (2)
